# UCCUAGG

Organism: Homo sapiens
Source: miEAA, miRBase Seed family mature

microRNAs (1):
hsa-miR-5571-3p
